enlarged paraumbilical vein
Mus musculus, Mouse Genome Informatics, Mammalian Phenotype annotations of single-gene genotypes

increased size of one or more of small superficial veins that run from the umbilicus along the round ligament of the liver and terminate as accessory portal veins in the liver

Identifier: MP:0013864
Synonyms: enlarged venae paraumbilicales; increased paraumbilical vein size
Parent terms: is a abnormal paraumbilical vein morphology

Genes whose perturbation gives this phenotype (3):
- Setd5 (SET domain containing 5): Setd5<tm1a(EUCOMM)Wtsi>/Setd5<+>
- Pth1r (parathyroid hormone 1 receptor): Pth1r<tm1a(EUCOMM)Hmgu>/Pth1r<tm1a(EUCOMM)Hmgu>
- H13 (histocompatibility 13): H13<tm1b(KOMP)Wtsi>/H13<tm1b(KOMP)Wtsi>
